Gene list: cellular response to exogenous dsRNA
Species: Homo sapiens
Database: Harmonizome dataset GO Biological Process Annotations 2023
Description: Any process that results in a change in state or activity of a cell (in terms of movement, secretion, enzyme production, gene expression, etc.) as a result of an exogenous double-stranded RNA stimulus. (Gene Ontology, GO_0071360)
Link: http://amigo.geneontology.org/amigo/term/GO_0071360
Set type: biological process
Association: gene-biological process associations from curated gene annotations
Measurement: association by literature curation

Genes (15):
- IFIT1 (interferon induced protein with tetratricopeptide repeats 1)
- CGAS (cyclic GMP-AMP synthase)
- STING1 (stimulator of interferon response cGAMP interactor 1)
- COLEC12 (collectin subfamily member 12)
- FLOT1 (flotillin 1)
- IFNB1 (interferon beta 1)
- RALB (RAS like proto-oncogene B)
- IFIH1 (interferon induced with helicase C domain 1)
- MUL1 (mitochondrial E3 ubiquitin protein ligase 1)
- PQBP1 (polyglutamine binding protein 1)
- DHX9 (DExH-box helicase 9)
- CAV1 (caveolin 1)
- ZCCHC3 (zinc finger CCHC-type containing 3)
- RIGI (RNA sensor RIG-I)
- MAVS (mitochondrial antiviral signaling protein)
